# SM1R.ppp

Organism: Caenorhabditis elegans
Source: Alliance of Genome Resources curated wild-type expression

post-embryonic cell of pedigree SM1R.ppp

Genes expressed here (1):
- dig-1 (Mesocentin): (Nematoda Life Stage, in situ reporter) PMID:16887823

Identifier: WBbt:0007311
Parent terms: is a post-embryonic cell
